# Nucleobase-containing compound kinases (NUBCK)

Organism: Drosophila melanogaster
Source: FlyBase gene groups

Nucleoside monophosphate kinases (NTK) (10):
- Ak1 (Adenylate kinase 1)
- Ak2 (Adenylate kinase 2)
- Ak3 (Adenylate kinase 3)
- Ak6 (Adenylate kinase 6)
- CG11811 (uncharacterized protein)
- CG15543 (uncharacterized protein)
- CG9541 (uncharacterized protein)
- Cmpk (Cytidine/uridine monophosphate kinase 1)
- dlg1 (discs large 1)
- sdt (stardust)

Nucleoside diphosphate kinases (NUDK) (3):
- awd (abnormal wing discs)
- nmdyn-D6 (nmdyn-D6)
- nmdyn-D7 (nmdyn-D7)

Nucleoside kinases (NUK) (6):
l(2)k01209, dnk, Adk3, Uck, Adk1, Adk2

Deoxynucleoside monophosphate kinases (DNMK) (2):
CG5757 Cmpk

Polynucleotide 5'-hydroxyl-kinases (PNHK) (3):
cbc, CG8414, PNKP

Identifier: FBgg0001355
Parent terms: subgroup of Kinases (KIN)
Child terms with annotated genes: Nucleoside monophosphate kinases (NTK) (10); Nucleoside diphosphate kinases (NUDK) (3); Nucleoside kinases (NUK) (6); Deoxynucleoside monophosphate kinases (DNMK) (2); Polynucleotide 5'-hydroxyl-kinases (PNHK) (3)
